6-phosphofructokinase complex
Mus musculus, Gene Ontology annotations

A protein complex that possesses 6-phosphofructokinase activity; homodimeric, homooctameric, and allosteric homotetrameric forms are known.

Identifier: GO:0005945
Parent terms: is a transferase complex, transferring phosphorus-containing groups; part of cytosol
Aspect: cellular component
Evidence codes: IBA biological aspect of ancestor; IEA electronic annotation; ISO sequence orthology; ISS sequence or structural similarity

Genes annotated directly (3):
- Pfkl (phosphofructokinase, liver, B-type): part of, IBA; IEA; ISO
- Pfkm (phosphofructokinase, muscle): part of, IBA; IEA; ISO
- Pfkp (phosphofructokinase, platelet): part of, IBA; ISS PMID:10814514
